Organism: Homo sapiens
Source: Harmonizome dataset GWASdb SNP-Phenotype Associations
Set type: phenotype
Association: gene-phenotype associations by manual GWAS curation
Measurement: genetic association by data aggregation from genome-wide association and other genetic association studies

Genes (53):
ALMS1P1, CEP89, TBX2, SHROOM3, HSDL2, COL4A3, KIAA1958, SPATS2L, PRR5L, SMYD3, TENM4, NTNG2, WDR20, CACNA1C, MXRA7, GRM4, CDH6, SMYD2, NR5A2, ASAP1, CNTN1, RBFOX1, ILDR1, COL11A2, SHANK2,
MSRA, MRPL48, PHACTR1, GABRB1, SYT1, NTM, BEND5, STK3, RXRB, FOXO3, ELAVL4, ESRRG, FRMD4A, HSP90AA1, CA10, KIAA1549L, UBE2J1, IL21R, GOLGA1, GRID2, IPO11, SH3GL2, SAR1A, TNRC6B, PCDH9,
FAM217A, OPCML, ISG20

Set: abnormal circulating creatinine level
An abnormal concentration of creatinine in the blood. (Human Phenotype Ontology, HP_0012100)
Link: http://jjwanglab.org/gwasdb/gwasdb2/gwasdb2/go_trait/HP:0012100
